TG(20:3n6/22:2(13Z,16Z)/18:4(6Z,9Z,12Z,15Z))
Homo sapiens, Harmonizome dataset HMDB Metabolites of Enzymes

Link: http://www.hmdb.ca/metabolites/HMDB53899
Set type: metabolite
Association: protein-metabolite associations by manual literature curation
Measurement: association by literature curation

Genes (34):
PLB1, MGLL, CEL, APOA4, CPT1A, APOB, LPL, LIPG, DGAT2, PNPLA4, LIPF, MOGAT2, APOE, SLC27A1, LIPC, CPT1B, APOC3, MTTP, CD36, LIPA, APOA1, PNLIP, PNLIPRP2, PNPLA3, MOGAT3,
MOGAT1, CES1, LIPE, APOA5, CPT2, DGAT1, P4HB, PNLIPRP1, CETP
